GO term: viral transcription
Species: Bos taurus
Database: Gene Ontology annotations
Description: The process by which a viral genome, or part of a viral genome, is transcribed within the host cell.
Identifier: GO:0019083
Parent terms: is a viral process; part of viral gene expression
Child terms with annotated genes: early viral transcription (2); late viral transcription (3); DNA-templated viral transcription (1)
Aspect: biological process
Evidence codes: ISS sequence or structural similarity

Genes annotated directly (1):
- GTF2B (general transcription factor IIB): involved in, ISS

Further genes annotated to more specific terms (4):
- DHX9 (DExH-box helicase 9)
- MON1B (MON1 homolog B, secretory trafficking associated)
- CCNT2 (cyclin T2)
- USF1 (upstream transcription factor 1)
